GDP-Man:Man(2)GlcNAc(2)-PP-Dol alpha-1,6-mannosyltransferase activity
Arabidopsis thaliana, Gene Ontology annotations

Catalysis of the reaction: an alpha-D-Man-(1->3)-beta-D-Man-(1->4)-beta-D-GlcNAc-(1->4)-alpha-D-GlcNAc-diphospho-di-trans,poly-cis-dolichol + GDP-alpha-D-mannose = an alpha-D-Man-(1->3)-[alpha-D-Man-(1->6)]-beta-D-Man-(1->4)-beta-D-GlcNAc-(1->4)-alpha-D-GlcNAc-diphospho-di-trans,poly-cis-dolichol + GDP + H+.

Identifier: GO:0102704
Parent terms: is a alpha-1,6-mannosyltransferase activity; is a GlcNAc(2)-PP-Dol mannosyltransferase activity
Aspect: molecular function
Evidence codes: IEA electronic annotation

Genes annotated directly (1):
- AT1G78800 (UDP-Glycosyltransferase superfamily protein): enables, IEA
